Organism: Danio rerio
Source: FishEnrichr library GO Biological Process GeneRIF
Set type: genes linked to the term through PubMed papers that mention both

Genes (17):
flt1, ppardb, gja4, thrab, ldb2a, gja5b, smad7, thrb, sox10, kremen1, tgfb1a, vegfaa, thraa, ptk2ab, ndr1, rgs2, 192346

Gene list: negative regulation of developmental growth (GO:0048640)
